NFKB UP K1106
Homo sapiens, SignatureDB (Staudt laboratory)

Genes (17):
- BCL2A1
- CCL22
- CCL5
- CD44
- CD83
- CR2
- DUSP2
- ICAM1
- LTA
- MIR155HG
- NFKB1
- NFKBIA
- RFTN1
- SPI1
- SRP72
- TNF
- TRAF1
